Phenotype: utilization of sulfur source: absent (glutathione)
Species: Saccharomyces cerevisiae S288C
Database: Saccharomyces Genome Database phenotype annotations
Parent terms: is a utilization of sulfur source: absent

Genes whose perturbation gives this phenotype (1):
- STR2 (cystathionine gamma-synthase): null, classical genetics, defect in glutathione utilization PMID:17179087
